GO term: snoRNA guided rRNA pseudouridine synthesis
Species: Arabidopsis thaliana
Database: Gene Ontology annotations
Description: The intramolecular conversion of uridine to pseudouridine in an rRNA molecule during ribosome biogenesis using a snoRNA guide that targets the position of pseudouridylation.
Identifier: GO:0000454
Parent terms: is a rRNA pseudouridine synthesis
Aspect: biological process
Evidence codes: IBA biological aspect of ancestor

Genes annotated directly (2):
- AT3G03920 (H/ACA ribonucleoprotein complex, subunit Gar1/Naf1 protein): involved in, IBA
- AT5G18180 (H/ACA ribonucleoprotein complex, subunit Gar1/Naf1 protein): involved in, IBA
